microRNA set: smoothened signaling pathway involved in ventral spinal cord patterning
Species: Homo sapiens
Database: miEAA, miRPathDB GO Biological process mature

microRNAs (1):
hsa-miR-378a-3p
